regulation of translational elongation (GO:0006448)
Homo sapiens, miEAA, GO Annotations indirect mature

microRNAs (39):
hsa-miR-4719 hsa-miR-548ap-5p hsa-miR-548ab hsa-miR-510-3p hsa-miR-4743-5p hsa-miR-548c-5p hsa-miR-559 hsa-miR-548ar-5p hsa-miR-548b-5p hsa-miR-6801-5p hsa-miR-548au-5p hsa-miR-548a-5p hsa-miR-548w hsa-miR-548ay-5p hsa-miR-548bb-5p hsa-miR-548ae-5p hsa-miR-4650-5p hsa-miR-892b hsa-miR-532-3p hsa-miR-378a-5p hsa-miR-548y hsa-miR-548ak hsa-miR-548o-5p hsa-miR-5587-5p hsa-miR-548h-5p
hsa-miR-548ad-5p hsa-miR-98-5p hsa-miR-1972 hsa-miR-548i hsa-miR-513b-5p hsa-miR-582-3p hsa-miR-548aq-5p hsa-miR-548as-5p hsa-miR-548d-5p hsa-miR-548n hsa-miR-548j-5p hsa-miR-335-5p hsa-miR-6815-3p hsa-miR-548am-5p
